# Human rhinovirus A62 3D

Organism: Homo sapiens
Source: Enrichr library Virus-Host PPI P-HIPSTer 2020
Set type: human proteins that interact, or are predicted to interact, with a virus or viral protein
Resource: http://phipster.org/

Genes (9):
- APP (amyloid beta precursor protein)
- CDK2 (cyclin dependent kinase 2)
- CUL1 (cullin 1)
- CUL3 (cullin 3)
- GRB2 (growth factor receptor bound protein 2)
- NPM1 (nucleophosmin 1)
- STAT3 (signal transducer and activator of transcription 3)
- TERF2 (telomeric repeat binding factor 2)
- TP53 (tumor protein p53)
